Epilepsy, Absence, Atypical
Homo sapiens, DisGeNET, all sources

UMLS: C0751124
Class: Disease or Syndrome

Score 0.3 or more (7):
CACNA1A, GABRB3, JRK, CACNA1H, CACNA2D2, KCNK9, EFHC1

Score below 0.1, mostly text-mined (1):
HTC2
